Gene set: PMC9046674-Table 6.XLSX-SGT dataset-UP
Species: Homo sapiens
Database: Enrichr library Rummagene signatures
Study: PMC9046674
Set type: gene sets mined from supplementary tables of open-access papers
Resource: https://rummagene.com/

Labelled up (380):
ABCA1, ABCC5, ABCG1, ABTB3, ACP6, ACTR3B, ADAM19, ADTRP, AEBP1, AGRN, AHSG, AIDA, AK5, ALDH1A2, ALOX5AP, AMDHD2, AMPD2, ANGPT1, ANKRD55, APBA1, ARHGEF10, ARHGEF4, ARID3C, ARPP21, ATG2A,
ATXN7, BATF2, BEGAIN, BEND7, C2CD5, C4BPA, CACHD1, CACNA1D, CACNA1I, CACNB4, CADM4, CAMKK1, CARMIL1, CARS2, CASS4, CCDC57, CCDC7, CCL24, CD300LB, CDA, CDC14A, CDK14, CDO1, CEMIP2, CERS3,
CLCN4, CLEC4C, CLEC4D, CLXN, CMPK2, CMTM8, CNOT6L, CNR1, CRISPLD2, CTDP1, CUEDC1, CXCL16, CYP2D6, CYP2D7, CYP2J2, CYP4F3, CYSLTR1, DAPK1, DAPK2, DCT, DDX60, DGKA, DHRS9, DHX40, DHX58,
DOCK6, DSC1, DTX4, EDA, EDAR, EEIG1, EEPD1, EIF2AK2, EPHA1, EPHB4, EPHX2, EPN2, EPPK1, EPSTI1, ERMAP, ERMN, ETV5, FAM13A, FAM174A, FAM177A1, FAM3B, FAM3D, FAT1, FBLN7, FGD4,
FHIP1A, FHIT, FKBP5, FLVCR1, FOXP1, FRMD4B, G0S2, GALNT5, GARRE1, GATD3, GDF7, GFPT2, GHRL, GJB6, GPAT3, GPC2, GPX3, GREM2, GTF2IRD1, GYPA, GYPB, GYPE, HAAO, HELZ2, HERC6,
HIF1A, HIPK2, HKDC1, HPD, HSH2D, IFI27, IFI27L1, IFI27L2, IFI44, IFI44L, IFIT1, IFIT1B, IFIT2, IFIT3, IFITM10, IFITM2, IFITM3, IGSF9B, IL11RA, IL18R1, IL6ST, IRAG2, IRS2, ISG15, ITGA6,
ITSN1, IVNS1ABP, JDP2, KCNJ12, KCNJ18, KCNQ1, KIAA0513, KIR2DL1, KIR2DL2, KIR2DL3, KIR2DL4, KIR2DL5A, KIR2DL5B, KIR2DP1, KIR2DS1, KIR2DS2, KIR2DS3, KIR2DS4, KIR2DS5, KIR3DL1, KIR3DL2, KIR3DL3, KIR3DP1, KIR3DS1, KIT,
KL, KYNU, LAIR1, LAIR2, LAMC3, LAMP3, LDLRAD4, LEF1, LEPROTL1, LGALS3BP, LGMN, LHX4, LILRA1, LILRA2, LILRA3, LILRA4, LILRA6, LILRB1, LILRB2, LILRB5, LMO7, LMTK1, LMTK2, LRRC2, LRRC7,
LRRC75A, LRRC8B, LRRN3, MAST4, MASTL, MEGF6, MFN2, MME, MMP28, MORN3, MPZL1, MTG2, MTUS1, MX1, MX2, MXRA8, MYBPH, MYH3, MYO5C, NCK2, NDC80, NDST1, NEBL, NET1, NFXL1,
NKX3-1, NOG, NPAS2, NR6A1, NRCAM, NRXN1, NSUN3, NSUN4, OAS3, OASL, OCM, OCM2, OPLAH, OR52H1, OR52K1, OR52K2, OSBPL6, OXNAD1, PARD6B, PARP12, PARP14, PDE3B, PDE4B, PDE7A, PDE9A,
PDK3, PER1, PFKFB2, PHACTR1, PILRB, PLAUR, PLCL1, PLCL2, PLOD1, POLB, PPFIBP2, PPM1H, PPP1R12B, PPP4R4, PRDM5, PRKCA, PTP4A1, PTS, PWP2, RANBP2, RAPGEF1, RCAN3, RCSD1, RETREG1, RFLNB,
RGL3, RHPN1, RIGI, RIMBP2, RIPK4, RNF144A, RNF144B, RNF157, RPRM, RPS6KA5, RSAD2, RUBCNL, SAMD9L, SAMSN1, SAP30, SARAF, SDC2, SERINC5, SESN3, SFMBT1, SFRP2, SGIP1, SH3RF3, SIGLEC1, SIGLEC24P,
SIGLECL1, SIN3B, SKI, SLC16A10, SLC23A2, SLC24A3, SLC25A29, SLC35E3, SLC4A5, SLC67A2, SLC9B1, SLFN14, SMAP2, SMCHD1, SNED1, SNN, SNRK, SNTG2, SNX9, SORCS3, SPP1, SPRED2, SRBD1, SRGAP2, SSPN,
ST3GAL1, ST6GALNAC1, STAM, STAT1, SULF2, SULT1A1, SULT1A2, SULT1A3, SULT1A4, SUSD3, SYAP1, SYDE2, SYN1, SYTL3, TAF8, TAS2R60, TBC1D7, TBCEL, TCEANC, TCF7, TGM3, THBS1, TIMD4, TKTL1, TMCC2,
TMCC3, TMEM131L, TMEM268, TMEM63A, TMEM63C, TNFRSF12A, TNFRSF21, TNFRSF4, TNFSF8, TNNT1, TNXA, TNXB, TP53INP2, TRMO, TSHZ2, TSPAN10, TTN, UBXN10, WDFY4, WLS, XAF1, YJEFN3, YPEL2, ZBP1, ZBTB16,
ZCCHC2, ZMYND15, ZNF354A, ZNF462, ZYG11B
